eye photoreceptor cell development
Danio rerio, Gene Ontology annotations

Development of a photoreceptor, a sensory cell in the eye that reacts to the presence of light. They usually contain a pigment that undergoes a chemical change when light is absorbed, thus stimulating a nerve.

Identifier: GO:0042462
Parent terms: is a photoreceptor cell development; part of eye photoreceptor cell differentiation
Child terms with annotated genes: retinal rod cell development (7); retinal cone cell development (12); camera-type eye photoreceptor cell development (4)
Aspect: biological process
Evidence codes: IBA biological aspect of ancestor; IGI genetic interaction; IMP mutant phenotype

Genes annotated directly (16):
- adgrv1 (adhesion G protein-coupled receptor V1): acts upstream of or within, IGI with ZFIN:ZDB-MRPHLNO-100617-5, ZFIN:ZDB-MRPHLNO-100624-9 PMID:20440071
- cep290 (centrosomal protein 290): acts upstream of or within, IMP PMID:21685394; IMP PMID:34155518
- crx (cone-rod homeobox): acts upstream of or within, IMP PMID:15081370
- dnmt3bb.2 (DNA methyltransferase 3 beta, tandem duplicate b.2): acts upstream of or within, IMP PMID:19946145
- dzank1 (double zinc ribbon and ankyrin repeat domains 1): involved in, IBA
- gdf6a (growth differentiation factor 6a): acts upstream of or within, IMP PMID:32293666
- ift57 (intraflagellar transport 57 homolog (Chlamydomonas)): acts upstream of or within, IMP PMID:15182712; IMP PMID:18492793
- ift88 (intraflagellar transport 88 homolog): acts upstream of or within, IMP PMID:15182712; IMP PMID:18492793
- irx1a (iroquois homeobox 1a): acts upstream of or within, IMP PMID:16457994
- kif17 (kinesin family member 17): acts upstream of or within, IMP PMID:18304522
- med29 (mediator complex subunit 29): acts upstream of or within, IMP PMID:15716491
- ninl (ninein-like): acts upstream of or within, IMP PMID:26485514; IMP PMID:26485645
- poc5 (POC5 centriolar protein homolog (Chlamydomonas)): acts upstream of or within, IMP PMID:29272404
- popdc1 (popeye domain cAMP effector 1): acts upstream of or within, IMP PMID:24741362
- shha (sonic hedgehog signaling molecule a): acts upstream of or within, IMP PMID:15253932; IMP PMID:15891769
- ush2a (Usher syndrome 2A (autosomal recessive, mild)): acts upstream of or within, IGI with ZFIN:ZDB-MRPHLNO-100617-4, ZFIN:ZDB-MRPHLNO-100624-9 PMID:20440071

Further genes annotated to more specific terms (19):
- bbs5 (Bardet-Biedl syndrome 5)
- cacna2d4a (calcium voltage-gated channel auxiliary subunit alpha2delta 4a)
- cacna2d4b (calcium voltage-gated channel auxiliary subunit alpha2delta 4b)
- chd7 (chromodomain helicase DNA binding protein 7)
- eys (EGF-like photoreceptor maintenance factor)
- mafba (MAF bZIP transcription factor Ba)
- med24 (mediator complex subunit 24)
- med27 (mediator complex subunit 27)
- neurod1 (neuronal differentiation 1)
- rpgrb (retinitis pigmentosa GTPase regulator b)
- rpgrip1 (RPGR interacting protein 1)
- sigmar1 (sigma receptor chaperone 1)
- synj1 (synaptojanin 1)
- tbx2b (T-box transcription factor 2b)
- toporsa (topoisomerase I binding, arginine/serine-rich a)
- ttll11 (tubulin tyrosine ligase-like family, member 11)
- tulp1a (TUB like protein 1a)
- tulp1b (TUB like protein 1b)
- ush1c (Usher syndrome 1C)
